Set: RAN
Organism: Homo sapiens
Source: Harmonizome dataset MSigDB Cancer Gene Co-expression Modules
Set type: co-expressed gene
Association: gene-gene associations by co-expression of genes across collections of microarray samples
Measurement: gene expression by microarray or RNA-seq
RAN, member RAS oncogene family. RAN (ras-related nuclear protein) is a small GTP binding protein belonging to the RAS superfamily that is essential for the translocation of RNA and proteins through the nuclear pore complex. The RAN protein is also involved in control of DNA synthesis and cell cycle progression. Nuclear localization of RAN requires the presence of regulator of chromosome condensation 1 (RCC1). Mutations in RAN disrupt DNA synthesis. Because of its many functions, it is likely that RAN interacts with several other proteins. RAN regulates formation and organization of the microtubule network independently of its role in the nucleus-cytosol exchange of macromolecules. RAN could be a key signaling molecule regulating microtubule polymerization during mitosis. RCC1 generates a high local concentration of RAN-GTP around chromatin which, in turn, induces the local nucleation of microtubules. RAN is an androgen receptor (AR) coactivator that binds differentially with different lengths of polyglutamine within the androgen receptor. Polyglutamine repeat expansion in the AR is linked to Kennedy's disease (X-linked spinal and bulbar muscular atrophy). RAN coactivation of the AR diminishes with polyglutamine expansion within the AR, and this weak coactivation may lead to partial androgen insensitivity during the development of Kennedy's disease. [provided by RefSeq, Jul 2008] (NCBI Entrez Gene Database, 5901)
Link: http://www.broadinstitute.org/gsea/msigdb/cards/MORF_RAN

Genes (529):
NEDD8, NUCLEOLIN, TCEA1, SNRPB2, PHAX, RPL30, ATP5PF, MRPL22, COX6B1, SLBP, RABL2B, RTN4, CSNK2B, MAP6, TRIM37, UTP18, TRIM33, PJA2, SRSF3, RUVBL2, DDX39A, TMEM147, SRP9, PTGES3, KARS1,
NAE1, MRPS12, BTRC, TP53INP2, ACLY, KLHL11, NPM1, DOCK3, CANX, MECP2, OLA1, SLC8A2, EIF4ENIF1, HNRNPUL1, PTBP1, METAP1, XPO6, MFSD8, TBCK, EPRS1, FBXW11, YWHAG, GNL3, BOD1L1, LRPPRC,
DNAJB14, POGZ, YWHAB, ANP32B, PITPNC1, GZF1, USP33, UQCRH, CYC1, CCDC82, ZNF84, EIF3M, ATP5PO, KLHL42, UBR7, PRRC2B, IDH3B, MIF, TUFM, CLTA, TRIM28, SDHA, C2CD5, RPL36AL, ANAPC5,
MRPS33, TIAL1, GPAA1, RALGAPA1, MELK, PRKAR1A, ZNF565, POLE3, PRDX1, EIF4H, BRD9, SSBP1, CKS1B, NONO, MTHFD2, C1QBP, EIF1AX, ZNF710, POLR2I, NDUFV1, BCAP31, MTDH, NAP1L1, RMDN3, RFC3,
EIF4A1, ODC1, LDHA, TNS2, CAPZA1, ILF2, PHYHIPL, HIPK1, ZFAND5, CBX3, PA2G4, HADHB, RAC1, AP2M1, XRCC5, H2AZ2, LANCL1, ATP2B2, ZER1, NAA30, FBXO21, PAICS, BTF3, CTBP1, CNIH1,
NAPG, RABGEF1, KIF20A, PSMB3, DDX17, HNRNPA2B1, DAP3, SPAG9, PRMT1, RPL13, PTK2, PABPC1, CLASP2, HSP90AB1, PDAP1, RPLP2, UFSP2, COPS5, JTB, ISCA1, RPL18, NDUFA2, POLR2H, NME1, CIPC,
EIF3E, KIDINS220, WSB1, MRPL23, MYL12B, BANF1, ARPP19, CS, MRPL9, MARF1, STAMBP, SNX15, ASCC1, VPS52, PARK7, HSPA8, ATP6V1F, RANBP1, DNAJC8, BLTP1, SNX27, ERP29, SAP30L, TCP1, CCT6A,
SPIRE1, KPNA3, UBE2K, FAM8A1, SNRPA, RPL7, CNBP, HINT1, IMMT, TTL, PSMC1, RTRAF, CRNKL1, U2AF1, CCT8, SNRPD3, RPL21, COX6C, RPL24, PSMA3, HAX1, TAF9B, BRPF3, CTDNEP1, HSPD1,
PRKDC, FAU, COMMD4, COX7B, NIPSNAP1, RALGPS1, HNRNPAB, MSH6, SNRNP200, RPL6, CSRNP2, EXOSC6, MAP1B, EBP, PPIA, SLC35E2A, ABI2, UBE2I, RRM1, EEF1D, TSNAX, GABBR2, TMEM183A, FUS, SLC25A5,
BMPR2, GPI, ADO, EIF2S1, PHC1, RPL23A, IFT25, JKAMP, FN3KRP, ACTG1, UQCRB, PSMB2, LARGE1, SPPL3, SUMO3, SKP1, ATIC, CALM2, ELOC, ANKRD17, ATP5MC3, RPS6, ERH, SEM1, KIF3B,
CIZ1, TMEM237, COX4I1, TPI1, CTPS1, RAP2A, PREPL, SUMO2, FAM219A, VPS26B, RPS5, PSMD7, CDC50A, ELP1, CDC20, AAAS, CCT2, MRPL42, TAFA5, KLHL12, PGK1, RPL11, HSPA9, STARD7, MRPL15,
COX5A, YARS1, HECTD1, DCTN2, NAB1, TARDBP, GPRASP2, IPO9, PGAM1, FBXO30, SERBP1, TUBA1B, RERE, PPIG, PPP2R1A, TMED2, SNRPB, CCT7, UBA1, MAPK8IP3, PCMT1, YIPF5, GSPT1, PSMB1, PSMA5,
UBE2E3, HUWE1, XRCC6, COX7C, SNRPF, OCIAD1, PRMT5, H2AZ1, PIP4K2B, COPE, TARS1, DYNLL1, SRSF9, KIF5C, ZFP14, COX6A1, BUB3, MAP4K4, MAPK8IP1, NCAM1, RAD23A, GPR107, RALY, UQCRFS1, YWHAQ,
ZNF529, PNMA8A, SIK3, CCDC92, HERC2, MRPL35, EMG1, NLK, RNPS1, EIF3K, LSM4, PUF60, COA1, FDPS, CAND1, RTCA, CHD9, PPP1CA, RFC4, SPAST, GATD3, PPM1B, FADS1, SLC25A3, PSMD14,
STMN3, NUP133, ATP5F1C, UBE2N, RBM8A, ABCE1, GORASP1, CLCN3, WSB2, PWP1, GANAB, RELCH, POGK, COX8A, ATP5ME, LEMD3, PHF10, MOAP1, MYL6B, SEC61B, PDCD6, CDC123, DFFA, HDGF, SNRPD1,
WBP2, PCNA, GDI2, ZNF512, RACK1, RPS10, RNF41, CCT5, EIF4G2, NDUFS3, KIF1B, UBA2, EIF2S2, CLEC16A, CLNS1A, COX5B, TUG1, GSK3B, EEF1E1, BCL2L1, GNAS, SSR2, CCT4, RPS24, POMT2,
SESN3, TUBGCP3, MRPL3, GBA2, UBB, RPS27A, SSRP1, ATP6V1B2, CALM1, RPS13, CHTOP, GOLGA7, ADSL, MTMR3, COPS6, APPBP2, NME2, DEK, ABHD6, PSMA4, SOD1, EIF3C, OGFOD1, HMGN1, PSMB7,
EPC2, DYNC1I2, TSPYL4, TNPO2, GMPS, ATP5MF, PPM1G, PSMA2, COX7A2L, PSMB6, RPS25, NOP16, EEF1G, PHF2, KHDRBS1, FAM168B, NGRN, RHEB, FAN1, CCT3, ATG2B, ATP6V1A, SET, RPA3, TUBB2A,
SRP14, FIBP, FBL, HNRNPC, UQCRC2, IPO7, NDUFS5, NCAPD2, RBPJ, PDXP, ATXN10, STOML2, HDAC1, RAN, TBC1D10B, AP2S1, VDAC2, ETFA, NACA, NDUFA1, MTMR4, KDM3B, PSMD8, UBE2L3, RPL14,
LSM2, ATXN7L3, IST1, NDRG3, MCM3, CYCS, HNRNPA3, HSP90AA1, DDX49, SH2B1, IQCK, EEF2, YBX1, CCDC88A, ACSL3, YWHAZ, SS18L1, XPO1, SNRPD2, SNRPC, DCTN4, CSE1L, PCBP2, NF2, RBMX,
DRG1, SELENOI, LYPLA1, IARS1, NDUFAB1, RPS12, USP19, MDH1, PRXL2A, SMARCD2, IPO5, SUMO1, PHB2, SLIRP, SNRPE, SNRPG, PPP1R7, TMEM245, ZNF275, SRSF2, ATP5MC1, RAD21, PSMB4, RPN2, FOXO3,
EIF3H, HPRT1, RPL5, TMBIM6
